# semaphorin receptor binding

Organism: Danio rerio
Source: Gene Ontology annotations
Aspect: molecular function
Evidence codes: IBA biological aspect of ancestor; IEA electronic annotation

Binding to a semaphorin receptor.

Genes annotated directly: enables, IEA; IBA (18):
- sema3ab (sema domain, immunoglobulin domain (Ig), short basic domain, secreted, (semaphorin) 3Ab)
- sema3b (sema domain, immunoglobulin domain (Ig), short basic domain, secreted, (semaphorin) 3B)
- sema5a (sema domain, seven thrombospondin repeats (type 1 and type 1-like), transmembrane domain (TM) and short cytoplasmic domain, (semaphorin) 5A)
- sema4f (sema domain, immunoglobulin domain (Ig), transmembrane domain (TM) and short cytoplasmic domain, (semaphorin) 4F)
- si:dkey-49n23.1 (si:dkey-49n23.1)
- sema7a (semaphorin 7A (JohnMiltonHagen blood group))
- si:ch211-113g11.6 (si:ch211-113g11.6)
- sema4ab (sema domain, immunoglobulin domain (Ig), transmembrane domain (TM) and short cytoplasmic domain, (semaphorin) 4Ab)
- sema4aa (sema domain, immunoglobulin domain (Ig), transmembrane domain (TM) and short cytoplasmic domain, (semaphorin) 4Aa)
- sema4e (semaphorin 4e)
- sema3c (sema domain, immunoglobulin domain (Ig), short basic domain, secreted, (semaphorin) 3C)
- sema4gb (sema domain, immunoglobulin domain (Ig), transmembrane domain (TM) and short cytoplasmic domain, (semaphorin) 4Gb)
- sema3d (sema domain, immunoglobulin domain (Ig), short basic domain, secreted, (semaphorin) 3D)
- sema6d (semaphorin 6D)
- sema4d (sema domain, immunoglobulin domain (Ig), transmembrane domain (TM) and short cytoplasmic domain, (semaphorin) 4D)
- sema5ba (sema domain, seven thrombospondin repeats (type 1 and type 1-like), transmembrane domain (TM) and short cytoplasmic domain, (semaphorin) 5Ba)
- sema3aa (sema domain, immunoglobulin domain (Ig), short basic domain, secreted, (semaphorin) 3Aa)
- sema3e (sema domain, immunoglobulin domain (Ig), short basic domain, secreted, (semaphorin) 3E)

Genes annotated directly: enables, IEA (10):
sema3fb, sema4bb, sema4ga, sema5bb, sema6a, sema6ba, sema6bb, sema6ca, sema6cb, si:ch211-129c21.1

Identifier: GO:0030215
Parent terms: is a signaling receptor binding
